Gene list: MARCH11-AS1
Species: Homo sapiens
Database: Enrichr library lncHUB lncRNA Co-Expression
Set type: genes whose expression correlates most with the named gene across public RNA-seq samples
Resource: https://amp.pharm.mssm.edu/lnchub/

Genes (100):
AMPD2, ANKRD60, APLP1, BEGAIN, BEX1, BSCL2, CALY, CAMK2B, CCDC144A, CCDC184, CCDC188, CDH18, CDH22, CDK5R2, CELF3, CFAP61, CHGA, CHGB, CHRNA3, CHRNB4, CHST7, COX4I2, CPLX2, CTXN2, CYB561,
DBH, DDC, DGKI, DGKK, DLK1, DRD2, DUSP26, EEF1A2, EGFL7, FAIM2, FAM162B, FAM163A, FAM163B, FIMP1, GCH1, GPR139, HAND2, HNRNPUL2-BSCL2, INA, INSM2, KCNB2, KCNH2, KCNK9, L1CAM, LIN7B,
MAB21L1, MARCHF11, MARCHF4, NAP1L5, NEUROD4, NSMCE3, NT5DC2, OR1B1, PAK3, PCBP3, PCSK1N, PDZD7, PDZD8, PHOX2A, PHOX2B, PLCD4, PLCXD3, PLCZ1, PPP2R5B, PRCD, PRLHR, PRPH, PTPRN, RD3, RGS4,
RIMBP2, RIPPLY2, RNF152, RUNDC3A, SCG2, SCG5, SHF, SLC18A1, SLC18A2, SOBP, SPMIP2, ST8SIA3, STMN2, SYP, SYT2, SYT4, SYT5, TCEAL7, TH, TLX2, TMEM145, TMEM179, TMOD1, TSTD2, ZFHX2
